Organism: Bos taurus
Source: Gene Ontology annotations
Aspect: molecular function
Evidence codes: IEA electronic annotation

Genes annotated directly (1):
- DCAF1 (DDB1 and CUL4 associated factor 1): enables, IEA

GO term: histone H2AT120 kinase activity
Catalysis of the reaction: histone H2A-threonine (position 120) + ATP = histone H2A-phosphothreonine (position 120) + ADP. This reaction is the addition of a phosphate group to the threonine residue at position 120 of histone H2A.
Identifier: GO:1990244
Synonyms: histone H2A-T120 kinase activity; histone H2AS120 kinase activity; histone kinase activity (H2A-T120 specific); histone threonine kinase activity (H2A-T120 specific)
Parent terms: is a protein serine/threonine kinase activity; is a histone H2A kinase activity
